Skin - Sun Exposed (Lower Leg) Female 40-49
Homo sapiens, Enrichr library GTEx Tissues V8 2023

Set type: genes expressed above or below average in a tissue or tissue sample
Resource: https://gtexportal.org/home/

Up-regulated or higher (100):
- LYPD5 (LY6/PLAUR domain containing 5)
- LCE4A (late cornified envelope 4A)
- RNF39 (ring finger protein 39)
- KPRP (keratinocyte proline rich protein)
- C6orf15 (chromosome 6 open reading frame 15)
- KRT2 (keratin 2)
- NKPD1 (NTPase KAP family P-loop domain containing 1)
- KPLCE (KPRP N-terminal and LCE C-terminal like protein)
- LCE2A (late cornified envelope 2A)
- DSG1 (desmoglein 1)
- LCE2C (late cornified envelope 2C)
- SERPINB12 (serpin family B member 12)
- FGF22 (fibroblast growth factor 22)
- ABCA12 (ATP binding cassette subfamily A member 12)
- CALML5 (calmodulin like 5)
- LCE2D (late cornified envelope 2D)
- TMPRSS13 (transmembrane serine protease 13)
- ALOX12B (arachidonate 12-lipoxygenase, 12R type)
- SERPINA12 (serpin family A member 12)
- TGM5 (transglutaminase 5)
- KLC3 (kinesin light chain 3)
- GAN (gigaxonin)
- GSDMA (gasdermin A)
- KRT80 (keratin 80)
- LY6G6C (lymphocyte antigen 6 family member G6C)
- FAM110A (family with sequence similarity 110 member A)
- EPPK1 (epiplakin 1)
- TMEM45A (transmembrane protein 45A)
- NIPAL4 (NIPA like domain containing 4)
- IDE (insulin degrading enzyme)
- LCE5A (late cornified envelope 5A)
- GJB4 (gap junction protein beta 4)
- SDR9C7 (short chain dehydrogenase/reductase family 9C member 7)
- FLG2 (filaggrin 2)
- CYP4F22 (cytochrome P450 family 4 subfamily F member 22)
- CTNNBIP1 (catenin beta interacting protein 1)
- KRT10 (keratin 10)
- POF1B (POF1B actin binding protein)
- PNPLA1 (patatin like domain 1, omega-hydroxyceramide transacylase)
- IL36RN (interleukin 36 receptor antagonist)
- XCR1 (X-C motif chemokine receptor 1)
- EFNA3 (ephrin A3)
- SERPINB8 (serpin family B member 8)
- AADACL2 (arylacetamide deacetylase like 2)
- TUFT1 (tuftelin 1)
- ABHD12B (abhydrolase domain containing 12B)
- LCE1B (late cornified envelope 1B)
- XG (Xg glycoprotein (Xg blood group))
- LCE6A (late cornified envelope 6A)
- DEGS2 (delta 4-desaturase, sphingolipid 2)
- LCE1A (late cornified envelope 1A)
- SACK1G (scaffolding CK1 anchoring protein G)
- ACER1 (alkaline ceramidase 1)
- BPIFC (BPI fold containing family C)
- LCE1C (late cornified envelope 1C)
- DLX5 (distal-less homeobox 5)
- KRT23 (keratin 23)
- CDSN (corneodesmosin)
- FLG (filaggrin)
- EPHX3 (epoxide hydrolase 3)
- LCE1D (late cornified envelope 1D)
- KLK9 (kallikrein related peptidase 9)
- RDH12 (retinol dehydrogenase 12)
- KLK5 (kallikrein related peptidase 5)
- TMEM86A (transmembrane protein 86A)
- PLA2G4E (phospholipase A2 group IVE)
- TREX2 (three prime repair exonuclease 2)
- IFFO2 (intermediate filament family orphan 2)
- LIPM (lipase family member M)
- LCE2B (late cornified envelope 2B)
- SPTLC3 (serine palmitoyltransferase long chain base subunit 3)
- RORA (RAR related orphan receptor A)
- HS3ST6 (heparan sulfate-glucosamine 3-sulfotransferase 6)
- WFDC5 (WAP four-disulfide core domain 5)
- KLRF2 (killer cell lectin like receptor F2)
- SLC46A2 (solute carrier family 46 member 2)
- UNC93A (unc-93 homolog A)
- SBSN (suprabasin)
- TINCR (TINCR ubiquitin domain containing)
- KLK7 (kallikrein related peptidase 7)
- DLX3 (distal-less homeobox 3)
- PSAPL1 (prosaposin like 1)
- CASP14 (caspase 14)
- ALOXE3 (arachidonate epidermal lipoxygenase 3)
- EPHB3 (EPH receptor B3)
- PKP1 (plakophilin 1)
- NLRP10 (NLR family pyrin domain containing 10)
- IL37 (interleukin 37)
- LCE1E (late cornified envelope 1E)
- IL36B (interleukin 36 beta)
- ASPRV1 (aspartic peptidase retroviral like 1)
- XKRX (XK related X-linked)
- DMKN (dermokine)
- ADGRF2P (adhesion G protein-coupled receptor F2, pseudogene)
- CASZ1 (castor zinc finger 1)
- SERPINB7 (serpin family B member 7)
- GJB3 (gap junction protein beta 3)
- DSC1 (desmocollin 1)
- THEM5 (thioesterase superfamily member 5)
- LCE1F (late cornified envelope 1F)
